Regulator (lncRNA or gene): UCC
Species: Homo sapiens
Database: LncTarD

Negatively regulated targets (1):
- MIR143 (microRNA 143): Colorectal cancer, sponge, cancer progression(+); PMID 28492554
